Organism: Mus musculus
Source: Mouse Genome Informatics, Mammalian Phenotype annotations of single-gene genotypes

Genes whose perturbation gives this phenotype (10):
- Tbx6 (T-box 6): Tbx6<rv>/Tbx6<rv> PMID:4073528
- Loxl3 (lysyl oxidase-like 3): Loxl3<tm1.1Jgao>/Loxl3<tm1.1Jgao> PMID:26307084
- Hes7 (hes family bHLH transcription factor 7): Hes7<tm1Kag>/Hes7<tm1Kag> PMID:11641270
- sc (screwtail): sc/sc
- Lfng (LFNG O-fucosylpeptide 3-beta-N-acetylglucosaminyltransferase): Lfng<tm1Rjo>/Lfng<tm1Rjo> PMID:9690473
- Mycn (Mycn proto-oncogene, bHLH transcription factor): Mycn<tm1Nagy>/Mycn<tm2.1Nagy> PMID:9635194
- Bmper (BMP-binding endothelial regulator): Bmper<tm1Ysas>/Bmper<tm1Ysas> PMID:17035289; Bmper<tm2Ysas>/Bmper<tm2Ysas> PMID:17035289
- Cep57 (centrosomal protein 57): Cep57<em1Jvd>/Cep57<em1Jvd> PMID:30035751
- Nkx3-2 (NK3 homeobox 2): Nkx3-2<tm1.1Tlu>/Nkx3-2<tm1.1Tlu> PMID:10572046; Nkx3-2<tm1Tlu>/Nkx3-2<tm1Tlu> PMID:10572046
- Clec3b (C-type lectin domain family 3, member b): Clec3b<tm1Umw>/Clec3b<tm1Umw> PMID:11604516

Phenotype: abnormal vertebral body development
anomalous formation of the main portion of the vertebra anterior to the vertebral canal, and distinct from the vertebral arch
Identifier: MP:0005227
Parent terms: is a abnormal vertebral body morphology; is a abnormal vertebrae development
